hypotrichosis-lymphedema-telangiectasia-renal defect syndrome
Homo sapiens, GenCC gene-disease validity submissions

Identifier: MONDO:0019073

Genes (1):
- SOX18 (SRY-box transcription factor 18): moderate (autosomal dominant, Ambry Genetics); strong (autosomal dominant, Genomics England PanelApp); strong (autosomal dominant, Labcorp Genetics (formerly Invitae)) PMID:10742113 PMID:12748961; strong (autosomal dominant, PanelApp Australia) PMID:2484451 PMID:12740761
